# cellular response to UV-C (GO:0071494)

Organism: Homo sapiens
Source: miEAA, GO Annotations indirect mature

microRNAs (13):
hsa-miR-766-3p, hsa-miR-3135a, hsa-miR-124-3p, hsa-miR-6720-5p, hsa-miR-6512-3p, hsa-miR-4252, hsa-miR-7703, hsa-miR-6800-5p, hsa-miR-4793-3p, hsa-miR-6849-3p, hsa-miR-542-3p, hsa-miR-508-5p, hsa-miR-6501-3p
